magnesium ion transmembrane transport (GO:1903830)
Homo sapiens, miEAA, GO Annotations indirect mature

microRNAs (11):
hsa-miR-3124-3p, hsa-miR-4755-5p, hsa-miR-579-3p, hsa-miR-5696, hsa-miR-153-5p, hsa-miR-224-5p, hsa-miR-5006-3p, hsa-miR-205-5p, hsa-miR-4446-5p, hsa-miR-1250-3p, hsa-miR-664b-3p
